# orofaciodigital syndrome XVIII

Organism: Drosophila melanogaster
Source: Alliance of Genome Resources disease annotations
Evidence codes: IEA electronic annotation

An orofaciodigital syndrome that is characterized by short stature, brachymesophalangy, pre- and postaxial polysyndactyly, and stocky femoral necks, as well as oral anomalies and dysmorphic facial features that has material basis in homozygous mutation in the IFT57 gene on chromosome 3q13.

Associated genes (1):
- IFT57 (Intraflagellar transport 57): implicated via orthology, IEA based on IFT57 (Hsa)

Identifier: DOID:0060961
Synonyms: IFT57-related condition; OFD18; OFDS XVIII; Oral-facial-digital syndrome type 18; Oral-facial-digital syndrome, type XVIII; Oral-facial-digital syndrome with short stature and brachymesophalangy
Parent terms: is a autosomal recessive disease; is a orofaciodigital syndrome
